Organism: Rattus norvegicus
Source: Gene Ontology annotations
Aspect: cellular component
Evidence codes: IDA direct assay; IEA electronic annotation; ISO sequence orthology

Genes annotated directly (5):
- Srsf2 (serine and arginine rich splicing factor 2): located in, IDA PMID:17123510; IDA PMID:19321046
- Smc6 (structural maintenance of chromosomes 6): located in, IEA; ISO
- Tardbp (TAR DNA binding protein): located in, IDA PMID:19539030
- Cpsf6 (cleavage and polyadenylation specific factor 6): located in, ISO
- Smc5 (structural maintenance of chromosomes 5): located in, ISO

GO term: interchromatin granule
A class of nuclear body measuring 20-25 nm in diameter and distributed throughout the interchromatin space, linked together by thin fibrils. They are believed to be storage centers for various snRNAs, snRNPs, serine/arginine-rich proteins and RNA polymerase II. A typical mammalian cell contains 25-50 clusters of interchromatin granules. Interchromatin granule clusters do not contain the heterogeneous nuclear RNA-binding proteins (hnRNPs).
Identifier: GO:0035061
Synonyms: ICG
Parent terms: is a nuclear body
